Relations of Homo sapiens RBM15B in MSigDB transcription factor motif sets, through Pathway Commons

RBM15B has its expression controlled by AR; CREB1; GTF3A; MAX; MYC; MYOD1; REPIN1; SP1; TFAP2A; YY1; ZEB1.